Organism: Rattus norvegicus
Source: miEAA, GO Annotations indirect mature

microRNAs (24):
rno-miR-1-3p, rno-miR-124-3p, rno-miR-132-3p, rno-miR-141-3p, rno-miR-144-3p, rno-miR-146a-5p, rno-miR-17-5p, rno-miR-181c-5p, rno-miR-195-5p, rno-miR-199a-5p, rno-miR-203a-3p, rno-miR-21-3p, rno-miR-21-5p, rno-miR-212-3p, rno-miR-216a-5p, rno-miR-26a-5p, rno-miR-26b-5p, rno-miR-27a-3p, rno-miR-31a-5p, rno-miR-344b-1-3p, rno-miR-351-3p, rno-miR-351-5p, rno-miR-542-3p, rno-miR-98-5p

microRNA set: positive regulation of interleukin-6 production (GO:0032755)
